Organism: Homo sapiens
Source: DSigDB
Evidence: ChEMBL activity

Targets (5):
- L3MBTL1 (L3MBTL histone methyl-lysine binding protein 1): Potency 11220.2 nM
- KDM4A (lysine demethylase 4A): Potency 5623.4 nM
- BAZ2B (bromodomain adjacent to zinc finger domain 2B): Potency 6309.6 nM
- NPSR1 (neuropeptide S receptor 1): Potency 4466.8 nM; Potency 3162.3 nM
- OPRK1 (opioid receptor kappa 1): IC50 1300.0 nM

Compound: 5H-quinolino[8,7-c][1,2]benzothiazine 6,6-dioxide
